Organism: Canis lupus familiaris
Source: Gene Ontology annotations
Aspect: cellular component
Evidence codes: IEA electronic annotation

Genes annotated directly: located in, IEA (5):
IMPG1, VCAN, RTBDN, IMPG2, RBP3

GO term: interphotoreceptor matrix
A specialized extracellularc matrix that surrounds the photoreceptors of the retina and lies between them and the apical surface of the retinal pigment epithelium. The IPM has been implicated in several important activities required for photoreceptor function and maintenance.
Identifier: GO:0033165
Parent terms: is a specialized extracellular matrix
Child terms with annotated genes: cone matrix sheath (1)
